GO term: acyl-L-homoserine-lactone lactonohydrolase activity
Species: Macaca mulatta
Database: Gene Ontology annotations
Description: Catalysis of the reaction: H2O + an N-acyl-L-homoserine lactone = H+ + an N-acyl-L-homoserine.
Identifier: GO:0102007
Parent terms: is a lactonohydrolase activity
Aspect: molecular function
Evidence codes: IBA biological aspect of ancestor; IEA electronic annotation

Genes annotated directly (3):
- PON2 (paraoxonase 2): enables, IEA; IBA
- PON3 (paraoxonase 3): enables, IBA; IEA
- PON1 (paraoxonase 1): enables, IBA; IEA
